Gene set: MP:0003461 abnormal response to novel object
Species: Mus musculus
Database: Enrichr library MGI Mammalian Phenotype 2017
Set type: genes associated with a phenotype

Genes (47):
- Lrrc7 (leucine rich repeat containing 7)
- Atp1a3 (ATPase, Na+/K+ transporting, alpha 3 polypeptide)
- Ncor1 (nuclear receptor co-repressor 1)
- Ehmt1 (euchromatic histone methyltransferase 1)
- Mecp2 (methyl CpG binding protein 2)
- Cnr1 (cannabinoid receptor 1)
- Snap91 (synaptosomal-associated protein 91)
- Idua (iduronidase, alpha-L)
- Grn (granulin)
- Cadps2 (Ca2+-dependent activator protein for secretion 2)
- Casp6 (caspase 6)
- Ywhaz (tyrosine 3-monooxygenase/tryptophan 5-monooxygenase activation protein, zeta polypeptide)
- Qki (quaking, KH domain containing RNA binding)
- Shank3 (SH3 and multiple ankyrin repeat domains 3)
- Foxp2 (forkhead box P2)
- Tsc2 (TSC complex subunit 2)
- Slc6a3 (solute carrier family 6 (neurotransmitter transporter, dopamine), member 3)
- Stx1a (syntaxin 1A (brain))
- S100a1 (S100 calcium binding protein A1)
- Tnc (tenascin C)
- Wasf1 (WASP family, member 1)
- Comt (catechol-O-methyltransferase)
- Apba2 (amyloid beta precursor protein binding family A member 2)
- Tph2 (tryptophan hydroxylase 2)
- Srgap3 (SLIT-ROBO Rho GTPase activating protein 3)
- Tbx1 (T-box 1)
- Gria2 (glutamate receptor, ionotropic, AMPA2 (alpha 2))
- Mbd5 (methyl-CpG binding domain protein 5)
- Rgs14 (regulator of G-protein signaling 14)
- Efna3 (ephrin A3)
- Slc6a4 (solute carrier family 6 (neurotransmitter transporter, serotonin), member 4)
- Hfe (homeostatic iron regulator)
- Ntrk2 (neurotrophic tyrosine kinase, receptor, type 2)
- Bace1 (beta-site APP cleaving enzyme 1)
- Tlr3 (toll-like receptor 3)
- Nrxn2 (neurexin II)
- Slc6a1 (solute carrier family 6 (neurotransmitter transporter, GABA), member 1)
- Pfn2 (profilin 2)
- Tuba1a (tubulin, alpha 1A)
- Atp13a2 (ATPase type 13A2)
- Chrd (chordin)
- Slc4a10 (solute carrier family 4, sodium bicarbonate cotransporter-like, member 10)
- Arhgef6 (Rac/Cdc42 guanine nucleotide exchange factor 6)
- Adra1b (adrenergic receptor, alpha 1b)
- Dgkb (diacylglycerol kinase, beta)
- Npas3 (neuronal PAS domain protein 3)
- Disc1 (disrupted in schizophrenia 1)
